Relations of Homo sapiens NCBP3 in MSigDB transcription factor motif sets, through Pathway Commons

NCBP3 has its expression controlled by LEF1; MECOM; SREBF1.